# sli-1

Organism: Caenorhabditis elegans
Source: WormEnrichr library PPI Hubs BioGRID 2018
Set type: interaction partners of the named gene

Genes (12):
- atg-7 (Ubiquitin-like modifier-activating enzyme ATG7)
- ftt-2 (14-3-3 domain-containing protein;14-3-3-like protein 2)
- hprt-1 (Hypoxanthine phosphoribosyltransferase)
- lec-1 (32 kDa beta-galactoside-binding lectin;Galectin)
- pal-1 (Homeobox protein pal-1)
- phdh-1 (D-3-phosphoglycerate dehydrogenase)
- rbd-1 (RRM domain-containing protein)
- rpl-11.2 (Large ribosomal subunit protein uL5B)
- rpl-7 (Large ribosomal subunit protein uL30)
- sem-5 (Sex muscle abnormal protein 5)
- sorb-1 (SH3 domain-containing protein;Sorbin and SH3 domain-containing protein 1 homolog)
- ubxn-1 (UBX domain-containing protein 1)
